Organism: Mus musculus
Source: Enrichr library Allen Brain Atlas
Set type: genes expressed above or below the brain average in a brain structure
Resource: http://www.brain-map.org/

Up-regulated or higher (301):
Aadac Aadat Abcc9 Acrv1 Adamts12 Adamts2 Adm Afm Ahctf1 Aif1l Aldh16a1 Amdhd2 Ankmy2 Arhgap6 Asb15 Ascl2 Avpr1a Axl B4galt4 Batf3 Bbs10 Bgn Birc3 Bmp10 Bmp2
Brca1 Btg4 Btla C10ORF128 C11ORF86 C17ORF98 C1d C1galt1 C2 C2ORF49 C2ORF80 C3 C3ORF52 C6ORF211 C8ORF37 Calcrl Caps2 Ca3 Cartpt Catsper3 Cav1 Ccin Ccl19 Ccl24 Ccl28
Ccl4 Ccne2 Cd163 Cd300c Cd44 Cd74 Cdc25a Cdc42ep5 Cdca7 Cdh5 Cdk20 Cfb Chrdl1 Chrm5 Chrna5 Chrnb1 Chtf18 Clcc1 Cldn5 Cldn8 Cnga4 Cnih3 Cnr2 Cntn5 Col1a1
Col1a2 Col4a1 Col4a5 Col5a2 Commd8 Cop1 Cp Cpsf4l Crebzf Crip1 Crispld1 CSHL1 Csn2 Cst11 Cst5 Ctxn2 D2hgdh Dcn Dcstamp Dennd2b Dnase1l3 Dph2 Dusp2 Edem1 Eml6
Enpp1 Ephx3 Etaa1 Exosc3 Fam76b Fbp2 Fcgrt Fgb Fgf14 Fgf15 Fgf23 Fgfr3 Fhl5 Flt1 Fmod Foxa1 Foxb1 Foxl1 Frmd5 G3bp1 G6pc1 Gabrp Galm Ggcx Ghrhr
Gls Gpr142 Gpr22 Gprc5a Gpx7 Grm2 Gzmk Haus6 Heca Hdc Hes7 Hhat Hjv Hmgcs2 Hpn Hpx Hsd17b2 Hspa13 Hyal1 Ifitm3 Igbp1 Igf2 Igfbp7 Igsf1 Il1rn Impa2
Ints8 Irf1 Itga11 Itgam Itih5 Itln1 Izumo1 Katna1 Kcng2 Klkb1 Kmt5c Krt14 Lad1 Lair1 Lamb2 Lamp3 LOC102723899 Lrit2 Lrrc42 Lysmd3 Mageb1 Map7d3 Masp2 Mbd3l1 Meox1
Miox Mmp27 Mpped2 Mpzl2 Mrc1 Ms4a8a Myh7 Myl9 Mylk Mynn Myocd Myom3 Mypn Nedd9 Nfatc2ip Nfil3 Nhlh1 Nipsnap3a Nkain4 Nkg7 Nkpd1 Nlrc4 Nos3 Nrp2 Ntsr2
Nup155 Nupr1 Nxph4 Oprm1 Or52d1 Or52h1 Or8i2 Parvg Pate2 Pdgfrb Peli2 Pglyrp1 PIH1D3 Pik3r4 Pilra Pitx2 Pkd1l1 Plac1 Plcb3 Pnpla2 Pold2 Prap1 Prdm9 Ptgds Ptprcap
Pts Pwp1 Retn Rfx7 Rgs1 Rnase9 Rnf139 Rnf152 Rpp21 Rprm Rps27l Rsad2 Rtp2 Rwdd4a Ryr3 S100a4 S100a6 Sdcbp2 Sec61b Sell Serpina10 Serpina11 Serpinb12 Serping1 Shisal1
Slc15a3 Slc25a24 Slc25a32 Slc26a1 Slc33a1 Slc5a11 Slc5a12 Slc6a12 Slc6a13 Slc6a19 Slc7a6os Slitrk6 Spaca7 Spink1 Spmap2l Srd5a1 Srgap1 Srms Stab1 Stat5a Stk4 SULT1C3 Tap2 Tbrg4 Tgfbr1
Thbd Timp1 Tmem145 Tmem185b Tmem196 Tmem79 Tmem95 Tmlhe Traf3ip2 Trappc5 Tspan8 TTC30A Upk1b Vangl2 Vim Vtn Vwa1 Vwf Wdhd1 Wdr46 Wdr55 Wif1 Zbp1 Zdhhc4 Zg16

Down-regulated or lower (300):
Abcc10, Abce1, Abo, Amtn, Ankmy1, Apba2, Apcs, Por, Asap2, Atp4b, ATP5J2-PTCD1, Atp9a, B9d1, Bcl7a, Bola3, C14ORF80, C1ORF131, C20ORF195, C2ORF54, C5ORF15, C9ORF114, Calhm6, Ccdc87, Ccdc93, Cd40lg,
Cdhr5, Cdk8, Cdkn2a, Cenpc1, Cfap184, Cfap53, Ckmt2, Clcn2, Cndp2, Cnksr1, Coro2a, Cplx1, Crb2, Crebbp, Crim1, CTRB2, Ctsg, Cul9, Cyb5r2, CYP4A11, Dact1, Dcaf15, Dctn6, Ddhd2, Ddx21,
Ddx28, Ddx46, Deup1, Dffb, Dhx37, Diaph1, Diras2, Dis3l, Dixdc1, Dnai1, Dpm1, Dpp7, Duox1, Dzip1l, Eda2r, Ehd1, Eif1ax, Eif2ak1, Eif4e, Eif4e3, Endou, Entpd7, Entrep2, Etv1, Fabp1,
Fam135a, Fbrsl1, Fbxl15, Fbxl20, Fbxw9, Fgd1, Fstl4, Gadd45gip1, Galk2, Ganc, Gemin6, Git1, Gna12, Golga2, Gpatch1, Gpr137c, Gpr63, Grap, Grin2a, Hdac4, Heatr3, Hebp1, Hebp2, Helz, Hey1,
Hus1b, Ibtk, Ifi204, Iho1, Imp4, Ipo7, Iqce, Irag2, Irak3, Isg20l2, Rbp2, KIAA0226, KIAA1324L, Klf8, Klhdc1, Klk8, Larp4b, Lgi1, Lin54, Lin7b, Lmtk2, LOC101928220, Lrrn4, Lrrk1, Ly96,
Lysmd1, Magi2, Mcat, Med22, Med9, Mettl1, Mettl4, MGC50722, Mia2, Mllt10, Mmp13, Mrpl21, Mrpl49, Mrps6, Mrrf, Msc, Msh3, Mtdh, Mtif3, Mtmr3, Mtor, Mtpap, Naa40, Nat10, Ndufb6,
Ndufs4, Nit1, Nmnat1, Nol8, Nol9, Npm2, Npr3, Nptx1, Nsmce3, Nsun7, Nup50, Oit3, Olfm4, Ormdl2, Paqr5, Pask, Pdcd10, Pde10a, Pds5a, Pdss2, Pebp4, Phip, Phospho1, Piga, Pin4,
Piwil2, Pkp2, Pla2g5, Plch2, Plekha8, Plekho1, Pms2, Pnpla5, Pold3, Ppp1cb, Ppp2r5e, Ppp4r4, Prdm10, Psca, Psmb10, Psmd6, Ptges, Rab11fip2, Rab4b, Rapgef3, Rbm28, Rbm41, Dsc1, Rccd1, Pan2, Rdh14,
Reg3a, Rhbdd3, Rims1, Rnf157, Rnf20, Rnf25, Rp1, Rprd2, Rps6ka1, Rrp1b, Ruvbl2, Safb2, Sall2, Sap30l, Sec11a, Sec13, Sec23ip, Sertad2, Aig1, Sf3b5, Sfxn5, Sgcb, SIGLEC8, Slc10a1, Slc17a7,
Slc25a16, Slc25a37, Slc26a9, Slc36a3, Slc45a4, Rft1, Slc7a14, Slco2b1, Slk, Smarce1, Snip1, Srl, Stac, Stap1, Stim2, Styxl2, Sytl1, Tab2, Taf1b, Tatdn1, Tent4a, Tesc, Tfap2a, Tfip11, Tgm5,
Thap12, Thnsl2, Thoc2, Thsd7a, Tln2, Tmed7, Tmem102, Tmem14a, Tmem170, Topbp1, Tpm3, Treh, Trim38, Tsks, Ttc21b, Ttc39b, Tusc1, Tut4, Tyw1, Ube3d, Ucn, Ulk4, Upk2, Upk3a, Usp13,
Usp44, Vmo1, Vps33b, Wdr62, Wdr64, Wdr82, Wdr89, Wwc2, Xpot, Ybx2, Yeats2, Yju2b, Ykt6, Zfp112, Zfp319, Zfp322a, Zfp385b, Zfp553, Zfp775, Zkscan1, ZNF236, ZNF707, Sp2, Zwilch

Gene list: retromammillary area, medial part
